ZNF236 (zinc finger protein 236)
Homo sapiens, ChEA3 tissue library, urinary

Content: genes co-expressed with the factor in samples of this tissue

Co-expressed genes (300):
WDR7, RALGAPA1, FAM13B, CDK13, MED13L, ZNF407, UBR1, ZNF609, ASH1L, CEP192, UBR2, ERC1, KDM4C, EXOC6B, FBXW7, TDRD3, CEP85L, MGA, ARHGAP12, ATAD2B, TASP1, ARHGAP10, INO80, CCDC7, ATXN1,
HECTD1, ZFPM2, DOP1A, TNRC6B, BIRC6, DENND4A, KMT2C, ELF2, DYM, ERCC6L2, FCHO2, HERC1, MYCBP2, HIPK3, RANBP17, CHD6, SFMBT2, REV3L, CSNK1G3, APC, EVI5, ZZEF1, PCNX1, CEP350, TRPS1,
METTL25, RELCH, UBR4, ZNF460, UBR5, UBXN7, FAM185BP, ZNF81, ATG2B, DPY19L1P2, KDM5A, MON2, USP45, BTAF1, ZNF292, ARID2, MACF1, MAP3K4, DMXL1, MYO9A, TBCEL, ALMS1, PCF11, NCOA2, CPLANE1,
HELZ, FAM185A, CLASP2, PAN3, BBS9, DGKE, PHLPP1, ZNF226, DST, BPTF, CCSER2, FER, BNC2, HUWE1, RP11-274B21.1, ACVR2A, SPIDR, SNX13, RP11-1415C14.3, INTS6L, ZCCHC2, PLEKHM3, ZBTB37, RABGAP1, PHF21A,
RICTOR, ZNF106, SLF2, BRWD3, CLASP1, KMT2A, USP34, SCAPER, ANKAR, ZNF208, RREB1, WDR20, NSD1, FGGY, PHIP, FNIP1, TOGARAM1, SETD2, ZNF800, SMCHD1, HACE1, DOCK1, RAPGEF6, HDAC4, CCDC144BP,
DEPDC5, MKLN1, STRN3, DICER1, H2BC4, CDKAL1, MLLT10, RBM39, PRELID2, RYR2, PHF3, CTD-2336O2.2, ZCCHC7, CHD9, TPP2, SPTBN1, HEATR5B, NIPBL, CCDC91, ANKS1B, RAB23, CNTRL, NIP7P3, RP11-176H8.1, STK39,
VPS50, VPS13D, NSFP1, PPP6R3, ERBIN, GAPVD1, ADGRB3, DENND1B, ERCC6, FBXL4, NF1, YAF2, CHMP1B2P, EMSY, NBEA, H4C5, PIKFYVE, H1-2, VPS13B, FAM120B, PTPN20, RNF169, ZFYVE26, ATP7A, REV1,
MED13, UBR3, CDK12, MINDY3, AGO2, GRK3, PARP8, FAM114A2, H2AC6, SOS2, COG3, GARNL3, DDX6, WDR37, ZNF527, LCOR, NXPE2P1, ZNF652, CEP70, RP5-901A4.5, SENP6, PBRM1, H2AC20, SPAG9, AFF4,
MIB1, ZFX, AGO1, AL356053.1, SNX29P1, TRPM7, USP15, CDYL, TBX20, PGM5, XPO4, GJA1P1, ANKHD1, TTBK2, LATS1, RUFY2, NHLRC2, STXBP5, RC3H1, AKR1E2, RP11-408E5.6, ANKRD17, SVIL, TENT2, ZNF780A,
TMTC2, KIAA0586, ARHGAP26, PLCB1, KRTAP4-16, RBM15, FAM135A, CARF, PRDM5, PIAS2, EFCAB13, MDN1, TBC1D12, BCAS3, MBD5, ZFHX3, VPS13A, KAT6A, LRBA, PPEF2, TMCC1, AP004290.1, TRRAP, NRSN1, AFG1L,
RP11-313P13.4, RAD51B, SCMH1, KRIT1, KDM6A, RP11-632K20.7, ESYT2, PIK3C3, ASCC3, SWT1, AKAP11, VWA8, NCOA1, PHF20L1, RFX7, EFCAB12, PCM1, CHD2, UBFD1P1, UIMC1, TMOD2, CHD8, DDHD1, POFUT3, ARID1B,
SMG1P3, SOX5, CEP128, USP24, CREBBP, TUT7, KANSL1, TASOR2, INVS, NBAS, LRP6, BSNDP4, DYNC1H1, H4C3, BRAF, NIN, GS1-124K5.2, PDS5B, UBE3A, MAN1A2, TRIP12, AQR, RNF217, KRABD5, ZDHHC21
